Organism: Homo sapiens
Source: Harmonizome dataset GO Biological Process Annotations 2015
Set type: biological process

Genes (14):
- SGK1 (serum/glucocorticoid regulated kinase 1)
- GSN (gelsolin)
- HBB (hemoglobin subunit beta)
- HAS2 (hyaluronan synthase 2)
- HYAL2 (hyaluronidase 2)
- AKR1C3 (aldo-keto reductase family 1 member C3)
- WNK4 (WNK lysine deficient protein kinase 4)
- AQP1 (aquaporin 1 (Colton blood group))
- AQP3 (aquaporin 3 (Gill blood group))
- AQP4 (aquaporin 4)
- HNF1A (HNF1 homeobox A)
- NHERF1 (NHERF family PDZ scaffold protein 1)
- KCNJ1 (potassium inwardly rectifying channel subfamily J member 1)
- KLHL3 (kelch like family member 3)

Gene list: renal absorption
A renal system process in which water, ions, glucose and proteins are taken up from the collecting ducts, glomerulus and proximal and distal loops of the nephron. In non-mammalian species, absorption may occur in related structures (e.g. protein absorption is observed in nephrocytes in Drosophila, see PMID:23264686). (Gene Ontology, GO_0070293)
Link: http://amigo.geneontology.org/amigo/term/GO:0070293
